abolished protein localization to endoplasmic reticulum
Schizosaccharomyces pombe, PomBase single-locus phenotype annotations

A cell phenotype observed in the vegetative growth phase of the life cycle in which the localization of a protein to the endoplasmic reticulum is abolished.

Identifier: FYPO:0008405
Parent terms: is a abnormal protein localization to endoplasmic reticulum
Child terms with annotated genes: abolished protein localization to endoplasmic reticulum, with protein mislocalized to cytoplasm (2); abolished protein localization to endoplasmic reticulum, with protein mislocalized to cell surface (1)

Genes whose perturbation gives this phenotype (1):
- oca3 (TPR repeat-containing protein Oca3): oca3delta (deletion, microscopy) PMID:40124504

Further genes annotated to more specific terms (3):
epr1, erd1, scs22
